GO term: retina vasculature development in camera-type eye
Species: Danio rerio
Database: Gene Ontology annotations
Description: The process whose specific outcome is the progression of the vasculature of the retina over time, from its formation to the mature structure.
Identifier: GO:0061298
Synonyms: retinal vasculature development
Parent terms: is a vasculature development; part of retina development in camera-type eye
Child terms with annotated genes: retina vasculature morphogenesis in camera-type eye (3)
Aspect: biological process
Evidence codes: IGI genetic interaction; IMP mutant phenotype

Genes annotated directly (4):
- ndp (norrin cystine knot growth factor NDP): acts upstream of or within, IGI with ZFIN:ZDB-MRPHLNO-160510-3, ZFIN:ZDB-MRPHLNO-160510-5 PMID:26908610; IMP PMID:26908610
- gdf6a (growth differentiation factor 6a): acts upstream of or within, IMP PMID:29522511
- fzd4 (frizzled class receptor 4): acts upstream of or within, IMP PMID:31566834
- znf408 (zinc finger protein 408): acts upstream of or within, IMP PMID:23716654

Further genes annotated to more specific terms (2):
- cfi (complement factor I)
- lmo2 (LIM domain only 2 (rhombotin-like 1))
